# glycerol transmembrane transport (GO:0015793)

Organism: Mus musculus
Source: miEAA, GO Annotations indirect mature

microRNAs (22):
- mmu-miR-1952
- mmu-miR-181a-5p
- mmu-miR-339-5p
- mmu-miR-136-5p
- mmu-miR-3473c
- mmu-miR-706
- mmu-miR-181c-5p
- mmu-miR-804
- mmu-miR-669e-5p
- mmu-miR-1199-5p
- mmu-miR-181d-5p
- mmu-miR-1298-5p
- mmu-miR-876-5p
- mmu-miR-10b-5p
- mmu-miR-10a-5p
- mmu-miR-665-3p
- mmu-miR-664-3p
- mmu-miR-3089-5p
- mmu-miR-694
- mmu-miR-431-5p
- mmu-miR-181b-5p
- mmu-miR-1195
